# autosomal recessive nonsyndromic deafness 35

Organism: Homo sapiens
Source: Rat Genome Database disease ontology annotations
Evidence codes: EXP inferred from experiment; IAGP association of genotype and phenotype

An autosomal recessive nonsyndromic deafness that is characterized severe to profound hearing loss and has material basis in mutation in the ESRRB gene on chromosome 14q24.

Genes annotated directly (1):
- ESRRB (estrogen related receptor beta): EXP from CTD; IAGP from ClinVar; IAGP from OMIM; 6 more

Identifier: DOID:0110493
Synonyms: autosomal recessive deafness 35; AUTOSOMAL RECESSIVE NONSYNDROMIC HEARING LOSS 35; DFNB35; ESRRB-RELATED CONDITION; ESRRB-RELATED DISORDERS
Parent terms: is a autosomal recessive nonsyndromic deafness
